Organism: Homo sapiens
Source: Enrichr library Orphanet Augmented 2021
Set type: genes associated with a disease
Resource: http://www.orphadata.org/

Genes (104):
GRK2, RHBDF2, GSDMD, RGS19, HCG4P11, IRF7, UNC93B1, CNPY3, BATF, PSTPIP1, SH3BP1, ITGAL, APOBR, WAS, NCF4, CYTH4, PIK3R6, LGALS9, RNF166, MYO1F, NCF1C, RHOG, CD52, ARHGAP30, ARID5A,
FERMT3, NCF1, PIK3R5, PSMB10, NCF1B, CD300A, HCST, IFI30, ITGAM, ITGB7, ARAP1, FMNL1, CORO7, FGR, ARHGAP27, S1PR4, CCDC88B, SPI1, ARHGEF1, CSK, CLCN7, THEMIS2, PARVG, NFKBIE, IRF5,
RNASET2, DEF6, SIGLEC7, TYMP, CYBA, TNFSF11, TMC8, RGS14, MYO1G, DOK2, SHKBP1, PLCB2, RASAL3, SIPA1, SAP25, RNPEPL1, PARP10, SASH3, CIMAP1B, IGFLR1, MMP25, RPS6KA1, TYK2, CD300C, CD48,
EFHD2, GMIP, RELB, ICAM3, GPR132, ARHGAP4, NRROS, ITGB2, VASP, CORO1A, ACP5, FUT7, TRABD, ARHGAP45, LTB, DENND1C, OSM, ADAM8, LRCH4, STXBP2, CYBC1, TMC6, TCIRG1, SNX10, TBC1D10C,
PTPN6, MAN2B1, GPSM3, UNC13D

Gene list: Autosomal recessive malignant osteopetrosis ORPHA:667
